Organism: Saccharomyces cerevisiae
Source: ChIP-Atlas target genes
Method: ChIP-seq peaks within 1 kb of the transcription start site, averaged over public experiments; at most 1,000 genes are listed

Genes ranked by mean peak score (882):
YLR162W RRT15 YLR161W YLR159W YLR156W YNR077C YFL068W YER190C-B TEF2 TEF1 MUD1 CCW12 AHP1 TDH3 MHF1 DUF1 ADH1 YHR175W-A YHR173C ENO2 ENO1 CTR2 RPL4A YOL103W-A YLR256W-A
YGR038C-A EDS1 SSA2 ERD2 RPL7A YPR158W-A YOR142W-A YMR051C YML045W-A YGR161C-C YER159C-A YDR316W-A YDR098C-A YBR012W-A RPA34 YER160C RPL10 FMP25 BUD20 YPR158C-C YPL257W-A YML040W YLR227W-A YLR157C-A YJR026W
YER137C-A YDR365W-A YDR261C-C PCL5 UPS2 RPS31 RPS27A RPL4B PSF1 TRX1 PDC1 FBA1 BLI1 YDR524C-B SNA2 AGE1 YNG1 RPL3 SBP1 RPL8A UBC8 UBC12 UBC11 SPT7 TAL1
ILV5 PGK1 YHR214C-C YHR214C-B SSA4 RPS8B OM14 PAU17 SEC10 DFR1 YAL037W YAL037C-A CDC19 TDH2 SDH9 NUP192 SSA1 SPO19 RPL5 RPS12 RPL1B RPL1A PCL10 MRM2 RPS5
RPS3 YFL067W YBL071C-B RPS8A AAR2 YJR028W YLR030W SUN4 RPL9B RPL15A ADE16 YLR108C TPI1 VPS73 RPL28 RPL27A UBC9 UBC5 TGL2 CDC42 YLR035C-A ASI1 YPR137C-A YAR010C RPL2B
YNL054W-B YNL054W-A YGL039W YRA1 YMR050C ADP1 SSB1 YER138W-A YPR137C-B YGR027W-A YLR227W-B RPS6B RPS6A YKL096C-B CWP2 ZEO1 SEC59 BUD22 SER3 YOR192C-C YFL066C PCL8 GOT1 AAT2 YLR159C-A
YLR157C-C YLR156C-A YLR154C-H YHL050C RPS2 VOA1 SIS2 AIM29 YHR219W GPM1 YER189W SSB2 SPO77 RPP0 YRF1-4 BUD31 UTR5 MTC7 MCM3 HYP2 CAF40 UTH1 YPL257W-B YOL103W-B YML039W
YLR157C-B YJR027W YER138C GLY1 YGR038C-B HSP150 EFT2 EFT1 YGL007C-A PMA1 YDL009C APC11 INO4 RRG1 RPS13 YHL049C YBL111C AAH1 FRD1 YBL112C PRE1 YEL077C TMA19 NUP120 DCD1
LOS1 PAM16 RPL16B YDR098C-B SOP4 RPS22A RPS14B YHR054C CUP1-2 CUP1-1 FBP1 REC8 HAA1 MBF1 BUD7 RPL35B RPL35A YDR261C-D YML053C YOX1 YAR009C TSA1 YPR158W-B PMD1 YOR142W-B
SEC39 RPS1A YGR161C-D YBR012W-B RPS25B HSC82 RPL16A RPL11B MRP13 YEF3 MUS81 YPR204W YPR158C-D YDR365W-B YBL113C RRN7 FCF1 PHO84 VRP1 SSN8 LEU2 KSH1 YOR072W-B SGO1 YML045W
YDR316W-B YNL042W-B BOP3 YOP1 RPS19A RPL18A YPR203W YHR218W YFL065C ASC1 TRM12 GIS4 TUB3 SIW14 HHT2 CTR3 SCS22 RPL32 CGR1 ERV15 MMS2 MF(ALPHA)2 MAD1 SNT309 RPL11A
PRE2 YML133C YAR068W GCN4 SPO24 ERV2 GMC1 RPL19B YGR109W-B YGR109W-A CLB6 KTI11 TIM9 SES1 ATG31 MRPS35 YML054C-A RPL25 RPL23A PTR3 MIM1 MDM38 LAG2 CDC14 RPS4A
IMD2 YOL107W RPS9B RPS1B RPS9A YJR029W YGR027W-B TIF2 TIF1 RPA135 EMC6 NVJ2 IES6 RPS15 RPP2A ALD6 RSM26 AIM25 YJL047C-A UBX6 UTP30 YLR464W YEL076C-A YEL076C YEL075C
TIM13 PHO23 YER137C COG2 CIT2 RPS14A RPL36A RPL19A RML2 CMC4 TIM10 YPL199C RPL7B VMA5 MFM1 RAD7 HIS4 HHF2 UBP9 RDI1 RPL8B RPL36B YHL015W-A RPS20 YOL038C-A
PRE6 PAD1 YCR024C-B SLM5 PMP1 NPL3 CYM1 RPL31A YIL102C KEX1 ARO8 HAC1 AGX1 HTA2 RPS0B TEM1 HTB2 HTB1 RPL30 YJR056C LEU9 SSC1 MRH1 RPL22A BMT6
RRN11 CAT2 RPS22B MDM30 GAS1 DBP2 RSF2 EFM3 CDC8 RHO5 KAR2 YLL066C LIN1 AME1 YJL028W VPS53 ACO2 YLR154C-G RPA14 ENT5 CPR1 RPL26B ASN2 WHI5 TGL5
SMC2 RPL2A NTC20 YKT6 PEX1 RMI1 NOP12 URA10 YOR289W YVC1 TCB1 SSU72 RPS4B VHS3 PRM15 TEF4 GND2 COQ6 REV1 HTA1 ADK1 VPS55 TCM62 VPS8 EFB1
SKN1 RPL13A GPP1 TOM7 ATP23 URA7 MRPL16 DUR12 YGL188C-A RPS26A CDC55 YNL208W RGI2 YFR035C PHO4 CDC26 RPL17A STM1 RPL12A AMD2 TYW3 DED1 YBL028C VMA3 YDL186W
VMA1 SSM4 YLR462W YJL225C YIL177C TSR4 YLL067C RIM15 RPL14B OSH7 PSA1 CYT1 MIC19 DCV1 SHE10 SAP4 RPL24B NAT2 PTP3 YUR1 RPL42A FET3 CBK1 AAC1 YCP4
SEM1 ECM13 CIS3 TIP41 MRPS8 AIM36 TAR1 PDA1 BMH1 ROM1 ART5 RPL42B YFL064C RPL12B ASN1 YDR042C RPS7B PAR32 HXK2 SOD1 RPL22B MOB2 ADO1 TMA10 STE6
PDS5 NMA1 CBT1 YGR174W-A RPC19 CBP4 RNP1 TIM21 AIM7 AHA1 RHB1 THI4 SYP1 PGM2 PGM1 EDC1 COG1 SIT4 PPX1 YGL194C-A TRM11 TAD2 RPS24B MSI1 MAM33
HRP1 ATG22 YLR326W RPL38 BAP2 NOT5 RAD50 NRD1 YDL129W STF1 RPP1B CHO1 JEN1 YIL054W YPR202W SED1 RPL6A YTM1 FSF1 YKU70 YOR097C TAH11 RPS7A RPC17 ASG7
SHB17 YDR170W-A SEC7 RPL34B OST5 MTC3 RPS19B YBL029W RPL37A RPL33A ROX3 SML1 HUG1 DIA4 CMP2 GID11 ARO5 YDL086W YDL085C-A NDE2 JJJ2 SLX8 RPL23B YCL048W-A SPS22
MON1 RPL43B SEN15 SLO1 ISC10 RPL43A PUF2 HNM1 TCA17 POC4 GCD6 RPL9A MCD4 TPM1 SMX2 NOP1 NIS1 GNA1 YOL019W-A TOS7 SLX5 POL5 GLO4 CUE5 MRX18
UTP22 RAD30 PRP6 EMP24 YKR041W VMA13 RPP1A GLN1 PEX8 PAC10 YOR293C-A YOR292C RRS1 RPS10A ACT1 ATP1 YPK3 SGT2 RPT6 RNR4 GCN20 ALG13 NUP2 VPS13 UBI4
RUB1 ARG80 ARA2 RPL6B MNN4 YNL143C RRP14 MET17 MEP2 NPR3 HYM1 EST3 BCH2 YCL021W-A HKR1 SIS1 ASI3 YMR247W-A YMR242W-A TAD3 RPS23B RPL20A RKR1 PSH1 NAT3
EST2 CYC1 CLB5 ARP10 APS3 ANB1 MLH2 TRS31 SDS23 OLE1 ISU1 RPS29A REH1 PMT7 PPT1 MNT3 ACO1 SPO13 RSR1 CYR1 CTK2 CIT1 YLR410W-B YLR410W-A YGR161W-B
YGR161W-A YFL002W-B YFL002W-A YDR210W-B YCL020W YCL019W PDP3 KAP123 RPS16A RPL13B CLU1 BBC1 YNL018C STE2 SPC2 SCW4 PUB1 PRK1 MIP6 IMD4 HIS2 GYP8 BMT5 FRE5 FIT3
FIT2 ERG25 YDR262W YPR108W-A URA4 NGK1 DFP3 SAT4 RPL18B RPL14A GMC2 YBR196C-B YBR196C-A PGI1 YCS4 THI20 PAN1 KAE1 RPL34A YOR192C-B YDR034C-D YDR034C-C UGO1 TIS11 RPL27B
RKM5 NAB2 AMN1 VMA4 MRS2 YKL068W-A URA1 UGA4 UBA1 TRP3 TOS1 SLU7 SFC1 RIT1 ATP25 ESF1 MDV1 ECM15 SSP120 NCE103 PFS1 PFK2 EXG1 YPR159C-A SIT1
NDJ1 GPH1 UIP3 PUN1 HIT1 DLD3 YNL190W IAT4 UBA2 TEN1 RPL41A NCE102 MSS1 MRPL3 COG8 YET3 BDF2 HOR7 ZUO1 ERV29 YOR192C-A YDL007C-A SVP26 RPT2 PEX27
MUP1 ISD11 ECM11 YPL060C-A YJL114W YHL009W-B YHL009W-A TOS4 SEN2 RPS30B LYS9 KRE33 FYV6 FYV12 EMG1 ASF1 PIL1 THO1 RPS26B RPS18A SRP102 SNU56 TSR1 SYO1 RPS29B
RPS17B RPL40A PMP2 PIR1 MLP2 INP2 EAF5 DPH6 ADA2 PTI1 CYS4 HHT1 HHF1 YOR131C INA1 CTS1 YAP3 ODC2 DSC3 YGR117C RPS23A LST8 UTR2 UBC6 PDR5
CYC7 YGR035C YDL022C-A DIA3 ASK10 TSC13 SFT1 MDH2 SLM4 ECM33 SRO9 GFD2 CTR1 SRF1 RRT5 RPL41B RPL29 PPH21 EGT2 CPP3 YDR034C-A RSM27 RPS0A ARO3 RPL21B
TKL1 RPL39 RPL17B ATG27 CIN8 UTR4 EGD1 YOS1 RPS24A ALD5 PDI1 NOC4 MGR1 GIS3 MYG1 VPH2 SWC3 SBA1 RPS17A OAC1 NOG2 HRI1 CYS3 BEM2 BAT1
RPS11A YNL146W AMK1 RSC1 PHO8 MFA2 CWC21

Factor: CHD1 (chromatin-remodeling ATPase CHD1)
